facial placode
Danio rerio, Alliance of Genome Resources curated wild-type expression

Epibranchial placode that gives rise to the facial ganglia.

Identifier: ZFA:0001295
Synonyms: geniculate placode
Parent terms: is a epibranchial placode
Aspect: zebrafish anatomy

Genes expressed here (4):
- phox2a (paired like homeobox 2A): (Hatching:Long-pec, RNA in situ) PMID:17195184
- neurod1 (neuronal differentiation 1): (Pharyngula:Prim-5, RNA in situ) PMID:21264220; (Pharyngula:Prim-5, RNA in situ) PMID:18590717; 1 more
- neurog1 (neurogenin 1): (Pharyngula:Prim-5, RNA in situ) PMID:18572157
- pax2a (paired box 2a): (Pharyngula:Prim-5, immunohistochemistry) PMID:24358375; (Pharyngula:Prim-5, RNA in situ) PMID:17215310
